Calcium
Homo sapiens, Harmonizome dataset dbGAP Gene-Trait Associations

Set type: trait
Association: gene-trait associations curated from genetic association studies
Measurement: genetic association by data aggregation from genome-wide association and other genetic association studies

Genes (61):
- CASR (calcium sensing receptor)
- PPP1R9A (protein phosphatase 1 regulatory subunit 9A)
- C5 (complement C5)
- ST3GAL1 (ST3 beta-galactoside alpha-2,3-sialyltransferase 1)
- WDR81 (WD repeat domain 81)
- LRMDA (leucine rich melanocyte differentiation associated)
- C11orf40 (chromosome 11 putative open reading frame 40)
- TUBA3C (tubulin alpha 3c)
- GCKR (glucokinase regulator)
- OPCML (opioid binding protein/cell adhesion molecule like)
- DGKD (diacylglycerol kinase delta)
- EYA2 (EYA transcriptional coactivator and phosphatase 2)
- SYT6 (synaptotagmin 6)
- SLCO3A1 (solute carrier organic anion transporter family member 3A1)
- SOX5 (SRY-box transcription factor 5)
- TRIM6-TRIM34 (TRIM6-TRIM34 readthrough)
- TRIM6 (tripartite motif containing 6)
- TTC27 (tetratricopeptide repeat domain 27)
- RALA (RAS like proto-oncogene A)
- USP13 (ubiquitin specific peptidase 13)
- OFCC1 (orofacial cleft 1 candidate 1 (pseudogene))
- RASSF6 (Ras association domain family member 6)
- GATA4 (GATA binding protein 4)
- RPH3AL (rabphilin 3A like (without C2 domains))
- OR52I1 (olfactory receptor family 52 subfamily I member 1)
- INHCAP (inhibitor of carbonic anhydrase pseudogene)
- NELL1 (neural EGFL like 1)
- FAM187B (family with sequence similarity 187 member B)
- SLC13A5 (solute carrier family 13 member 5)
- BCKDHB (branched chain keto acid dehydrogenase E1 subunit beta)
- ZNF415 (zinc finger protein 415)
- ZNF492 (zinc finger protein 492)
- MIX23 (mitochondrial matrix import factor 23)
- CPEB3 (cytoplasmic polyadenylation element binding protein 3)
- ZNF98 (zinc finger protein 98)
- SGCZ (sarcoglycan zeta)
- EGFLAM (EGF like, fibronectin type III and laminin G domains)
- TUBGCP3 (tubulin gamma complex component 3)
- ZNF107 (zinc finger protein 107)
- ZNF676 (zinc finger protein 676)
- FAM13A (family with sequence similarity 13 member A)
- ADAM12 (ADAM metallopeptidase domain 12)
- DSCAM (DS cell adhesion molecule)
- KCNQ5 (potassium voltage-gated channel subfamily Q member 5)
- CNTN5 (contactin 5)
- STAB2 (stabilin 2)
- DAPK1 (death associated protein kinase 1)
- KDSR (3-ketodihydrosphingosine reductase)
- CSMD1 (CUB and Sushi multiple domains 1)
- NPAS3 (neuronal PAS domain protein 3)
- EPHX1 (epoxide hydrolase 1)
- COG5 (component of oligomeric golgi complex 5)
- DIRC3 (disrupted in renal carcinoma 3)
- PTPRB (protein tyrosine phosphatase receptor type B)
- ADGRV1 (adhesion G protein-coupled receptor V1)
- GFRA2 (GDNF family receptor alpha 2)
- KCNJ11 (potassium inwardly rectifying channel subfamily J member 11)
- SPTBN1 (spectrin beta, non-erythrocytic 1)
- MAST2 (microtubule associated serine/threonine kinase 2)
- ABTB2 (ankyrin repeat and BTB domain containing 2)
- P3H2 (prolyl 3-hydroxylase 2)
